Disease: familial Behcet-like autoinflammatory syndrome 1
Species: Mus musculus
Database: Alliance of Genome Resources disease annotations
Description: A primary immunodeficiency disease that is characterized by characterized by ulceration of mucosal surfaces, particularly in the oral and genital areas and that has material basis in heterozygous mutation in the TNFAIP3 gene on chromosome 6q23.
Identifier: DOID:0080944
Synonyms: A20 haploinsufficiency; AIFBL1; AISBL; TNFAIP3-RELATED CONDITION; TNFAIP3-RELATED DISORDERS
Parent terms: is a autosomal dominant disease; is a Familial Behcet-Like Autoinflammatory Syndrome
Evidence codes: IEA electronic annotation

Associated genes (1):
- Tnfaip3 (tumor necrosis factor, alpha-induced protein 3): implicated via orthology, IEA based on TNFAIP3 (Hsa)
